Gene list: GOCC_TELOMERE_CAP_COMPLEX
Species: Mus musculus
Database: MSigDB 2026.2.Mm, GO cellular component
Description: telomere cap complex
Exact source: GO:0000782

Members (11):
Tinf2, Terf2ip, Acd, Terb1, Ctc1, Terf1, Ten1, Pot1b, Pot1a, Stn1, Terf2
